Organism: Homo sapiens
Source: miEAA, NPInter mature

microRNAs (81):
hsa-miR-548s hsa-miR-378b hsa-miR-125b-5p hsa-miR-141-3p hsa-miR-34c-5p hsa-miR-214-3p hsa-miR-4319 hsa-miR-378h hsa-miR-660-5p hsa-miR-4267 hsa-miR-410-3p hsa-miR-591 hsa-miR-548a-3p hsa-miR-378d hsa-miR-224-3p hsa-miR-186-3p hsa-miR-378e hsa-miR-340-3p hsa-miR-7-2-3p hsa-miR-200c-3p hsa-miR-449b-3p hsa-miR-378f hsa-miR-570-3p hsa-miR-206 hsa-miR-548d-3p
hsa-miR-324-3p hsa-miR-370-3p hsa-miR-3065-3p hsa-miR-548f-3p hsa-miR-4735-5p hsa-miR-3163 hsa-miR-24-2-5p hsa-miR-7-1-3p hsa-miR-497-3p hsa-miR-200a-5p hsa-miR-944 hsa-miR-548g-3p hsa-miR-224-5p hsa-miR-668-3p hsa-miR-548n hsa-miR-374b-3p hsa-miR-4282 hsa-miR-1257 hsa-miR-125a-3p hsa-miR-181a-2-3p hsa-miR-548t-5p hsa-miR-1323 hsa-miR-640 hsa-miR-298 hsa-miR-132-3p
hsa-miR-429 hsa-miR-513a-3p hsa-miR-369-3p hsa-miR-1208 hsa-miR-452-3p hsa-miR-584-5p hsa-miR-549a-3p hsa-miR-33a-3p hsa-miR-212-3p hsa-miR-422a hsa-miR-384 hsa-miR-378c hsa-miR-27b-3p hsa-miR-183-3p hsa-miR-449a hsa-miR-378i hsa-miR-378a-5p hsa-miR-9-3p hsa-miR-495-3p hsa-miR-340-5p hsa-miR-548e-3p hsa-miR-200b-5p hsa-miR-1224-3p hsa-miR-34a-3p hsa-miR-548x-3p
hsa-miR-4307 hsa-miR-302a-3p hsa-miR-942-5p hsa-miR-649 hsa-miR-548o-3p hsa-miR-513b-5p

microRNA set: POGZ
